microRNA set: CPEB2
Species: Homo sapiens
Database: miEAA, NPInter mature

microRNAs (175):
hsa-miR-466, hsa-miR-543, hsa-miR-219a-5p, hsa-miR-98-5p, hsa-miR-526b-3p, hsa-miR-520e-3p, hsa-miR-106a-3p, hsa-miR-15b-3p, hsa-miR-376a-5p, hsa-miR-345-5p, hsa-miR-647, hsa-miR-513a-3p, hsa-miR-19a-3p, hsa-miR-6766-3p, hsa-miR-1243, hsa-miR-25-3p, hsa-miR-4302, hsa-miR-195-3p, hsa-miR-524-3p, hsa-miR-130a-3p, hsa-miR-219a-1-3p, hsa-miR-346, hsa-miR-519c-3p, hsa-miR-499a-3p, hsa-miR-606,
hsa-miR-3666, hsa-miR-489-3p, hsa-miR-147b-3p, hsa-miR-1284, hsa-miR-374c-5p, hsa-miR-1912-3p, hsa-miR-4273, hsa-miR-548j-5p, hsa-miR-32-3p, hsa-miR-299-3p, hsa-miR-302d-3p, hsa-miR-30a-3p, hsa-miR-4295, hsa-miR-6835-3p, hsa-miR-1265, hsa-miR-4289, hsa-miR-1208, hsa-miR-1287-5p, hsa-miR-4782-3p, hsa-miR-548g-3p, hsa-miR-3167, hsa-miR-300, hsa-miR-548h-5p, hsa-miR-760, hsa-miR-3120-3p,
hsa-miR-103a-2-5p, hsa-miR-1246, hsa-miR-520b-3p, hsa-miR-561-3p, hsa-miR-6838-5p, hsa-miR-155-3p, hsa-miR-922, hsa-miR-875-3p, hsa-miR-140-3p, hsa-miR-15a-3p, hsa-miR-497-3p, hsa-miR-147a, hsa-miR-587, hsa-miR-452-3p, hsa-miR-502-3p, hsa-miR-302b-3p, hsa-miR-20a-3p, hsa-miR-26b-3p, hsa-miR-101-3p, hsa-miR-301a-3p, hsa-miR-30e-3p, hsa-miR-545-3p, hsa-miR-424-3p, hsa-miR-520a-3p, hsa-miR-518a-3p,
hsa-miR-367-3p, hsa-miR-92b-3p, hsa-miR-4286, hsa-miR-506-3p, hsa-miR-520d-3p, hsa-miR-26a-2-3p, hsa-miR-548c-3p, hsa-miR-622, hsa-miR-548t-5p, hsa-miR-151a-3p, hsa-miR-9-3p, hsa-miR-410-3p, hsa-miR-522-3p, hsa-miR-1206, hsa-miR-376c-3p, hsa-miR-33b-3p, hsa-miR-302c-3p, hsa-miR-2276-3p, hsa-miR-16-1-3p, hsa-miR-16-2-3p, hsa-miR-648, hsa-miR-548i, hsa-miR-507, hsa-miR-519b-3p, hsa-miR-374b-3p,
hsa-miR-374a-3p, hsa-miR-454-3p, hsa-miR-519a-3p, hsa-miR-3152-3p, hsa-miR-498-5p, hsa-miR-548w, hsa-miR-548m, hsa-miR-595, hsa-miR-301b-3p, hsa-miR-1237-3p, hsa-miR-1178-3p, hsa-miR-516b-3p, hsa-miR-4272, hsa-miR-501-3p, hsa-miR-302e, hsa-miR-1299, hsa-miR-186-3p, hsa-miR-520c-3p, hsa-miR-363-3p, hsa-miR-449b-3p, hsa-miR-876-3p, hsa-miR-450b-3p, hsa-miR-655-3p, hsa-miR-381-3p, hsa-miR-200a-3p,
hsa-miR-527, hsa-miR-1283, hsa-miR-4282, hsa-miR-19b-1-5p, hsa-miR-541-3p, hsa-miR-518c-3p, hsa-miR-33a-3p, hsa-miR-557, hsa-miR-495-3p, hsa-miR-1248, hsa-miR-153-3p, hsa-miR-373-3p, hsa-miR-183-3p, hsa-miR-4301, hsa-miR-3115, hsa-miR-589-3p, hsa-miR-1279, hsa-miR-491-3p, hsa-miR-210-3p, hsa-miR-141-3p, hsa-miR-92a-1-5p, hsa-miR-425-5p, hsa-miR-144-3p, hsa-miR-3165, hsa-miR-4297,
hsa-miR-208a-3p, hsa-miR-302a-3p, hsa-miR-196a-3p, hsa-miR-4465, hsa-miR-208b-3p, hsa-miR-644a, hsa-miR-548b-3p, hsa-miR-448, hsa-miR-154-3p, hsa-miR-30d-3p, hsa-miR-137-3p, hsa-miR-2278, hsa-miR-130b-3p, hsa-miR-3163, hsa-miR-1297, hsa-miR-1290, hsa-miR-372-3p, hsa-miR-548p, hsa-miR-224-3p, hsa-miR-3133, hsa-miR-586, hsa-miR-548d-3p, hsa-miR-487a-3p, hsa-miR-548x-3p, hsa-miR-338-3p
